Gene list: 19840643-Table1
Species: Homo sapiens
Database: Harmonizome dataset GeneSigDB Published Gene Signatures
Study: PMID:19840643
Link: http://genesigdb.org/genesigdb/signaturedetail.jsp?signatureId=19840643-Table1
Set type: PubMedID
Association: gene-PubMedID associations by PubMedID of publication reporting gene signature
Measurement: association by data aggregation

Genes (46):
- ACKR2 (atypical chemokine receptor 2)
- ALDH1A3 (aldehyde dehydrogenase 1 family member A3)
- ANXA3 (annexin A3)
- B3GNT5 (UDP-GlcNAc:betaGal beta-1,3-N-acetylglucosaminyltransferase 5)
- BCL2A1 (BCL2 related protein A1)
- BNC2 (basonuclin zinc finger protein 2)
- CCDC102B (coiled-coil domain containing 102B)
- CFI (complement factor I)
- CLMP (CXADR like cell adhesion molecule)
- COLEC12 (collectin subfamily member 12)
- CSGALNACT1 (chondroitin sulfate N-acetylgalactosaminyltransferase 1)
- EPHA4 (EPH receptor A4)
- FLRT3 (fibronectin leucine rich transmembrane protein 3)
- HAPLN1 (hyaluronan and proteoglycan link protein 1)
- HS3ST1 (heparan sulfate-glucosamine 3-sulfotransferase 1)
- ITGA6 (integrin subunit alpha 6)
- ITGB8 (integrin subunit beta 8)
- KCNK1 (potassium two pore domain channel subfamily K member 1)
- KRTAP1-1 (keratin associated protein 1-1)
- LRATD1 (LRAT domain containing 1)
- LRRTM2 (leucine rich repeat transmembrane neuronal 2)
- MCTP2 (multiple C2 and transmembrane domain containing 2)
- MKX (mohawk homeobox)
- MMP3 (matrix metallopeptidase 3)
- NDC80 (NDC80 kinetochore complex component)
- NEK2 (NIMA related kinase 2)
- NFE2L3 (NFE2 like bZIP transcription factor 3)
- NUDT10 (nudix hydrolase 10)
- PDPN (podoplanin)
- PTGIS (prostaglandin I2 synthase)
- RAB33B (RAB33B, member RAS oncogene family)
- RCSD1 (RCSD domain containing 1)
- RHOU (ras homolog family member U)
- SFRP1 (secreted frizzled related protein 1)
- SHISA3 (shisa family member 3)
- SLC14A1 (solute carrier family 14 member 1 (Kidd blood group))
- SPAG16 (sperm associated antigen 16)
- SPON1 (spondin 1)
- SYNPO2L (synaptopodin 2 like)
- TMSB15A (thymosin beta 15A)
- TNFRSF19 (TNF receptor superfamily member 19)
- TRPA1 (transient receptor potential cation channel subfamily A member 1)
- TSPAN2 (tetraspanin 2)
- VPS50 (VPS50 subunit of EARP/GARPII complex)
- WNT16 (Wnt family member 16)
- WNT2 (Wnt family member 2)
